Gene set: BRCA1-BARD1 complex
Species: Homo sapiens
Database: Enrichr library Jensen COMPARTMENTS
Set type: proteins located in a subcellular compartment
Resource: http://compartments.jensenlab.org/

Genes (33):
UBD, MDC1, BARD1, RAG1, SMARCAD1, UIMC1, UBE2L3, RGCC, CBL, UBE2W, UBE2N, BRCC3, UBE2D3, ATM, ALK, CCNA1, TP53, UBE2K, BRCA2, POLR2H, BRCA1, TP53BP1, CCNE1, UBE2E1, TRIM25,
CUL1, UBE2D2, UBE2E3, NPM1, H3BMM0, STUB1, UBE2E2, H2AX
